Organism: Homo sapiens
Source: Harmonizome dataset CTD Gene-Disease Associations (part 2 of 2)
Set type: disease
Association: gene-disease associations by manual literature curation
Measurement: association by literature curation

Genes, continued:
ENPP5 RASAL2 ATP5PB SOCS6 TRIM38 HLA-B IFI30 CRISPLD2 HSD17B6 SLC5A3 CSNK2A2 TIMELESS TM4SF1 CDA DUSP2 C1S HBP1 GRIA3 BMP6 CYP8B1 OPTN ALDH5A1 CAV2 PGM1 FLNB
BCAR3 MBL2 DAP IDE GINS1 HEY1 SUCLG1 LNPEP PIMREG XRCC4 BEX3 PAQR9 TUBA1C RBM25 SLC31A2 MIR34A IER5L BAG2 ANK1 PRDM2 KDM5B BCAT2 MSI2 SFXN2 ELF1
TIMM17A APOBEC3B SF3B1 CAVIN1 F2RL1 GABRB3 ERP29 OSGIN1 LTB GPATCH2 POU4F1 USP12 SCML2 MAFA MCMBP GPRIN3 WASF1 EDEM3 ANAPC10 SERPINC1 MOBP UBA1 UPF2 WDR3 TIGAR
MYL12A ACAD11 KAZN PTBP2 MAS1 GYS1 LARP7 SMIM3 RBM15 CENPS MRPL4 ARID4A PC DCK PSMB10 PEPD TAGLN2 SOCS1 AP4B1 ATF7 DOP1A ADAM19 MAPKAPK3 GALK1 SLC25A33
IP6K2 PPIC MAP7 LIMCH1 OMD GALNT1 PGM2L1 CENPN CENPM PRPS1 CHD2 NDUFA3 FBXO9 SLBP OSBPL1A RIT1 TUFM TOR3A RAI14 PICALM ABCG8 RRAD RAC2 BSG RAD23B
RETSAT PALLD METAP2 GPR37 COBLL1 TEAD4 EBPL GLRX2 FNDC5 BAG5 GDPD1 FEM1C HSPBAP1 SHB MCOLN2 TRIM13 PTPRU SP110 SLCO2B1 CHRNA3 TRIB1 CRABP1 APEH SLC25A30 ARL4D
XPO1 CENPI GTPBP2 FETUB TNNI2 ATP6AP2 MAPK7 PEA15 ZFP42 RWDD2A GALNT16 HOXB4 HBS1L CNOT3 NGRN ENTPD5 CDH13 LOXL1 CYP3A7 RAB27B MKNK1 AUH TRIM24 ACAN RALA
POLE DDAH2 HMGN3 ZWILCH TACC1 ATXN1 CAMP LHFPL6 NEXN MAPRE1 MYBL1 PAK3 S1PR3 STIL HEBP2 PCSK5 HDAC2 BAMBI AXIN2 GAS1 NACC2 IGSF9 P2RX5 TRIM54 ITM2C
GAB2 CDON UFM1 JPH1 SOBP PARPBP LARP1B HNRNPH3 CD3E EXOC6 FAM110B TCEAL8 TTLL7 GFPT2 VAMP4 NOD1 RNF213 PAK6 RPS6KC1 HAPLN1 PHF14 PANK3 EFNB3 MSH2 TXNL1
CDCA5 PEX11A MAFK RASSF1 OXTR C8orf58 TENM1 TBC1D32 ALDH3A1 NR3C2 KNTC1 CBX3 SLC47A1 HPD DLL1 UBQLN1 NEK6 CD82 CSTF3 FXYD3 FLOT1 NCEH1 FNDC3B VAMP8 PDLIM2
KITLG YARS1 ARF4 ACP3 NGEF MIR34B MIR93 EPN3 SYTL4 RAB26 PCDH8 CNOT2 ORC2 OPRD1 HSD17B1 MAP1A GNS NIF3L1 CBX1 HNRNPC NMT1 ARPC4 WWC1 ARPP21 PPP4R3B
OSBPL3 IFT25 USF2 FNBP4 SRSF7 ZSWIM6 ADI1 SMPX CAPN6 YPEL2 DYNLL1 DNAJB6 ADCYAP1 ITIH3 SLC37A4 PRMT1 SULT2A1 AADAT FZD5 TYRO3 PSEN2 MYL2 SARDH TRPV2 UBE2H
NUDT1 CABLES1 ADAMTS5 IFITM2 TLR1 DLK1 DPP7 CD40LG FKBP11 SLC7A2 ADRA1D SRD5A1 AKR1C1 PPA2 MPZL2 TRIM25 KCNJ16 ITPK1 TMEM45B TTF2 CTDSPL SP4 LPGAT1 FBLIM1 NDUFA2
SBNO1 RYBP ARAP2 QPRT SRSF6 RALGPS2 NKX2-5 ARF3 TIMM13 HNF1B GCA KIF5A ZHX3 FBXL3 SPIN1 NAPB S100A2 SENP5 COL4A4 OVGP1 IFI27L1 CCDC93 NDUFB11 PHF10 FKBP7
DLX2 ANTXR2 SSR1 ARRDC2 MARCKSL1 CACNA1D SON AJUBA PSPH SUCLG2 CYP7B1 BTG3 APOC1 CSNK1A1 CAPG RBM3 NCOR2 CXCL11 ACOT1 MIR33A CHRM3 ZBTB35 MIR497 TRNT1 ELOVL4
PRSS8 IL13RA1 PSMC4 JPT1 PSMB7 SERPINI1 BSCL2 LSR NOP56 KCNJ11 CLCA1 TCN2 PFKFB1 MTHFD1L ENPP3 PPM1A GATA1 VPS13A GAS2L3 HLA-A ACTN2 TLE5 SOSTDC1 C8A LRRN3
INPP4B ABL2 PPFIBP2 TK2 USPL1 ERAP1 CPAP CEP57 LARP6 GABRA5 PEX19 TMF1 EHD2 SLC5A2 NDUFS2 WASL AMPH DEPTOR APOBEC1 PPM1G COPE ABR KIF11 GABBR1 FAT1
DCLK1 DEPP1 NINJ1 IER2 PNPLA6 TFF3 UNKL TSPYL2 MIR15A NSD3 CNKSR2 RNF115 RRP7A ITGBL1 TAF5 ADM2 ZNF395 SENP7 SBF2 AFMID SIRT4 OLIG1 KRCC1 PPP1R18 TUT7
ARAP3 SOX8 ARMC8 SNAPIN TGDS FAM13B CYFIP2 SCNN1B C8B H4C3 DAPK3 DKK3 NOG GULP1 ATP5F1E PDCD5 SNX10 MANF H4C16 BAAT CACNA1A HES6 CDH5 PTPRO BLNK
IQGAP1 SEPHS2 HLA-DQB1 GPC4 EPHA2 PTGES2 AUTS2 POLB POLH CENPH MYL7 PEG3 PFDN5 DOCK4 HOMER2 ACTG2 WIPI1 MYCBP GASK1B IL9 FRK FMOD STX1A PYCARD ABHD2
SLC5A6 SERTAD1 PPP2R2B KCNQ2 ARID1A PSMB1 SMPD3 FABP2 SLC6A9 CSK LIPC UGT1A7 GJC2 ZNF652 RFLNB URI1 FNDC1 DHPS SEC22A RUFY2 SLFN5 BSDC1 LCOR NCBP1 MRPL50
MICALL1 CILP TENT5B ARHGEF5 IGFBPL1 CPNE1 PEX1 ARHGEF39 UBE2E1 ZMYM2 NTM GATAD2B ZIC4 PNPLA4 HS1BP3 APOA4 PBLD ANAPC1 SFRP4 RNF128 FXN ACVR1 PSMD7 TOB2 SMARCE1
CLK4 RHBDF2 NBR1 HLA-DMA GRIK5 PXDN GPRC5B ST8SIA2 CNDP2 BMAL2 RFTN1 DSG2 IFNAR2 DEDD FA2H COL4A3 CDS1 PTPRN2 TSPAN4 SRPK1 TMOD1 HNRNPA1 ATAD2 HSD17B11 HDAC4
PRF1 ITIH4 TNS3 TCF7L2 STK17B TRAP1 ARF1 MYO5A PTCH1 MLH1 CKS1B TMSB10 TRPA1 RASA1 HNRNPU ALDH18A1 ENG GYS2 E2F7 FIGNL1 RPL10 DNPH1 IFI35 TMTC2 BRD8
PTPRZ1 PPP2R1B CSPG4 TNRC6A RCC1 CAPZB SESN3 PBX2 RBM5 EML4 NEAT1 CD200 SEMA6A ADAMTS4 SLC35D1 IRF2 SASH1 MOCOS TOX3 KDM4B FAIM SATB1 USP3 PTGER4 B4GALNT1
ISLR ELP1 HSPA14 ACBD5 SETMAR ZNF217 LCP2 DDX27 ADAT2 USP53 SCAPER SAP30L BLZF1 SMARCAL1 PNPT1 QARS SOX3 ELF4 AMY2A ARPC5 KAT6A ASB1 SLC8B1 CFH GAMT
HSD17B7 INHBB TNFRSF25 MXI1 CBL ARPC1B HSPB6 ST3GAL1 BHLHE41 ADRB3 PLCD1 DBH FMO3 RAPGEF2 ZFHX3 FERMT2 SH3GLB1 MAPK4 YRDC TIMP4 GABPB1 MFN2 INPP5A MMP16 PAIP1
NPTX1 TIMM23 EIF2B4 FRMD6 DEDD2 NTHL1 RLIM SEC63 LDLRAD3 MIR210 GDAP2 TBC1D12 MECOM MIR25 ADRA2A GJB2 GLIPR1 ACAA1 EIF3B GPT2 TTPA TPM2 CMBL CARS1 SYT7
ANO10 MARS2 LRRC17 BCOR CBX2 TP53BP2 SPIRE1 STON2 RAB40B CCL26 GNPTAB USP32 DSPP FARSA HACD4 REM2 SPEN SLC26A11 PRELP USP25 RPL22L1 FAR2 DMXL2 DNMBP OPN3
ASB9 MYH1 MCHR1 PI4KA SNHG32 PTPN12 LPCAT3 RGS9 ABCB6 KIF3A POLR3K DSCC1 LRPAP1 TBK1 CALML4 FGF12 REEP5 GALNT3 SEC24D SMURF2 EVL MEF2D WFS1 RBM12 GPATCH4
SMPD1 OTC CACNA1G IL24 NR5A2 ACOT2 INHA AGR2 FGF10 HRK TOP2B FBN2 KCNJ2 SLC22A12 PPP2R1A MTARC1 FAM111A P2RX2 TOMM40 RGS19 MATN2 PIK3C2A NPAS2 ACAD9 FARSB
LGR5 CSNK1E TDRD7 TUBB4B COX8BP KCNB1 SCG5 DEPDC1B RBM14 NDUFS3 PTPRJ LTBP4 LACTB2 CNTN1 SH3BP5 KIF5B CDV3 SYT5 COX7A2L TMED4 STAB2 RIOX2 QSER1 ATL1 TMX4
C2CD2L FBXL4 PCGF5 TBC1D8B IL17RD STAM2 SLC33A1 E2F4 NARF UTP20 NAAA MIA PRR16 OPCML STYX UBE2E2 EN2 CHID1 ZNRF3 THADA TTLL5 MIR206 WDR54 RIT2 PIGH
C21orf91 EMP3 IL1RAP INCENP CCT5 NIBAN1 GJB1 AVL9 PRND BIVM RSRC2 AARS1 KLK3 EFHD2 CAMK2G RPA3 HLA-C SPINT2 ITIH2 PLPP2 GOSR2 MCCC2 TOLLIP PTPRN S1PR2
MYO5B GIPC2 ACSM3 DDX6 UBD LPP ZFAND5 RHOBTB3 FAM13A WNT1 NAPEPLD GTF2H4 LIAS KCNN2 HCFC1R1 DNAJC15 PITPNB ARHGAP45 TULP3 HYOU1 PRCP MDN1 SH3GL2 ABCA3 SMURF1
RAB21 PRX NME2 PRMT3 CELF2 TP73 UHMK1 RYR1 HNF4G PTPRM SLC12A8 KCNQ5 RAB3GAP2 ASTN2 HLA-G RICTOR DNPEP ASH1L PLS1 MTHFD2L CDC73 INTU PID1 SERTAD4 LRRC8C
CREBZF ITGB4 FHL2 ATP2B1 TAP2 PSMD8 STBD1 IL13RA2 ARHGEF2 TCF12 TUBG1 CACNA1H PRKAB2 PAX3 PPP1R1A CNTNAP2 CCN4 NCALD SRF NRN1 KLF11 PYCR1 GNAI3 TRIM63 AASS
LAMA4 TSPAN7 TFF2 DCXR CEL LCP1 H3-4 PYGM PXN KMT2A EIF4A2 HPSE PDE5A ALDH1A2 XIRP1 DENND1A DNAJB14 RASL12 GPD1L SLC35G2 GLUD2 CYP4V2 CRTAP SYT4 SIPA1L1
KRIT1 CHRNA6 RASGRP2 SV2B MIS18A CIB2 RHOJ EMCN PAEP AP3D1 SMARCA1 CALCR IAPP SCN4B MYH3 CDC42EP5 EPG5 PHF6 FBXO31 CHAC2 WDR72 LACTB DDX10 GEMIN6 STEAP2
SUMF1 ASCC3 NR2C2 RO60 RIPOR2 TM6SF2 WDR33 FAM43A BBS2 KAT14 PHKA2 CLDN23 TMEM47 PHYH ADORA3 FLNA PSMD1 MED1 ANG SPON2 TPT1 ITGA2B ADCY6 SERPINB8 SERPINB1
FANCC MRPL12 DNAJC12 RGS10 ACVR2B NOP58 CYP2J2 PIAS1 STEAP1 PMVK RPL32 UCK2 SMPDL3A IRF8 PRKCQ CDC42BPA SRPK2 SLC2A9 CANX TBX3 TMSB4X IHH SLC25A25 RRM2B SELENOW
TPD52 FOXA1 SOX2 LAMA3 IL13 BRIP1 PLAC8 POLD4 PNN ARHGAP29 GNB2 TRAF5 ANKRD10 CLTB CUL3 APOC3 FAAH LYPD1 TMEM50B AP3M2 HDAC9 NUP98 RORB GOLT1B ZKSCAN1
FUT4 CELSR3 SPIN4 NFX1 FXYD6 ELL3 GRPEL2 SENP1 SAMM50 LYNX1 VAMP5 NME6 QKI HTT SCARA3 SELENOS DEPDC7 PRPF38B TSPAN2 AK5 TGIF2 PLAC9 MRPS14 ADNP2 TBC1D17
CSNK1G2 LRRC49 SLITRK4 GRAP2 GLMN OSBPL11 ACTR6 ORAI3 EBAG9 RFXAP PLEKHG1 FRMD3 CDX4 TMEM200A PCBP3 ITPRIP RPL7L1 MIR302B LRRC55 GOLGA8B RBM12B BOD1L1 CFI FUS JUP
ANGPT2 ESPL1 IFIT2 NSDHL LHCGR SERPINA1 SCN1B PDPN HHIP PSMA7 TMEM158 PFN1 ASCL1 KIF1A DBT CENPK TAF1D GCKR MPEG1 NDRG4 ATP6V1B2 MYO6 NUP58 SRPX ITPR2
RAB30 MAP3K14 XRCC3 CCL17 CCL22 EFEMP1 MITF CPEB1 MPC2 DCX CBLL1 GAR1 S100A14 LIG4 PIAS2 SH3YL1 CCDC86 RNF6 CEP290 SOX13 HCRTR1 MIR200B HCFC1 SIPA1L2 NTN4
PCBP4 APPL2 IRF2BP2 ECHDC2 TMTC1 SRP72 GPCPD1 OIP5 KCTD12 DHX9 B4GALT1 PPRC1 DNAJA4 OAS1 BST2 LAMB3 YWHAG PEF1 SLIT1 GOPC NUDT15 SCAF4 KCNMB2 TMTC3 SIX3
FABP9 OLAH TFEB ARFIP1 B3GAT2 MRPL40 HS3ST2 HS3ST3B1 TUBD1 HPDL THUMPD1 SLC16A6 ASF1B PHACTR2 FKBP14 PCSK1 NACA CHCHD3 MRPL19 NRIP3 SLC29A2 CPA2 KLF3 REST MTFR1
STAMBPL1 GPR19 CUX2 AKTIP SYTL2 CELSR1 FOXO4 CCNI COPB2 TFCP2L1 NELFE GIT2 NCK1 KISS1R TOR1A DNAJC1 NAGK HEXIM1 CRLS1 RPLP2 RALGAPA1 EFNA5 TM6SF1 MBD4 DEPDC1
UIMC1 PHLDB2 LAP3 DDX18 RNF144B RASL11B ACBD3 JMJD6 EXOSC2 SLC7A8 CCNH ANXA7 SGK2 CYLD SLC16A7 DUSP14 SPINK1 LMAN1 SLC26A2 CRY1 PROC NCOA1 HSD17B3 SPAG5 PAICS
CLDN3 TBCCD1 MUCL1 MIR186 CRTAC1 MIR195 OTOG TNNT2 PSMD4 ECM1 GNG11 CX3CR1 PRKAB1 CD274 NTRK3 SYNJ2 SMARCA2 L1CAM PPM1B RRS1 FKBP10 TMC5 CALY POGK CRADD
GDPD5 SCUBE2 ANKMY2 GLTP AGXT2 DCAF6 PACC1 UGT8 KLHL8 KDM7A MIR10B LRRC41 MRPL49 ZHX2 GNG2 LY75 TBCK TNRC18 INPP5D SCLT1 TCF15 RBP7 MPP2 MPP7 SLC39A11
HIPK1 GLRA3 COA7 CCDC85B ACIN1 CLEC11A PJA2 ERMP1 SNRPA1 IPCEF1 PRODH2 PLIN4 ADCK2 LDHD ATP9A GAPVD1 CYB561 FANCF ZBTB22 GOLM1 JADE1 UBN2 DIP2B SNU13 XPC
TFDP1 ALDH7A1 VAV3 CDH17 SIAH2 EFHD1 CST6 GRINA KCNK1 FZD4 EI24 ATP2A1 RPS6KA2 SDCBP GLS2 NPR1 SLCO3A1 ELOVL2 TYROBP PAM HPX NRAS NUCB2 UGT1A8 ALG2
FCHSD2 TNKS2 MAP6 THYN1 ADSS1 SGPL1 SPATA7 SERINC1 KLHL7 SMAD9 H2AZ2 SMYD3 EIF4E2 KANK1 BMP2K SP100 EPX SCN3B STAG1 RNASE1 SGCB IGF2BP3 LFNG H2BC12 CCT8
EPC1 SUV39H1 MOCS1 MADD HPCAL4 ZCCHC2 HECA RNF14 DNAJC5 MAX FAABTP RERG PLEKHA1 RPN1 SEMA4A CYP26B1 CDT1 PTGER2 VGF PPAT AFF4 SLC11A1 FRZB RORC PLPP1
MEOX2 SEMA3C NCAPD2 RPN2 IFT81 DENND2C SKA2 NMBR CSDC2 SLC38A9 PHF20 AFAP1L2 ACSF2 RSAD1 KLHL27 PRPF6 PLXND1 CBR4 CPTP SLC19A3 LOXL4 ASMTL PPP1R7 CNOT6L ABI3BP
TASOR MCOLN3 AQR LMO3 UTP15 SMAP1 MLXIP ARHGEF4 EIF2AK1 TANC2 MIR26B RNF113A COG6 OVOL1 RGMB STX16 ARVCF ASAH1 ALOX15 KIF17 NLRP5 STK32A FAM43B GGACT CCDC125
MIR324 WDR17 PRAG1 CDH18 NFXL1 VEGFC NALF2 TDRD6 POC5 SRGAP3 CADM4 PLA2G6 CDC34 EMP2 CLIC1 RAPGEF4 LAMP3 RARRES1 APOA5 RPL31 COTL1 DDR1 SLC16A10 PRKCH RANBP1
UBE2J1 AGPS CDH22 DAAM1 NFATC2 PRMT2 EWSR1 FJX1 CYP2C18 HIF3A HDLBP NDC1 C5AR1 GALNT7 PABPN1 SNTG2 LGALS4 CA4 IRAK3 SEPTIN4 AGTRAP P2RY6 PPP2R5C MLPH TBL1X
RFWD3 SLC1A6 PHF11 COL5A1 PLK3 CA9 FGFR4 MECP2 LGMN SERPINA6 GARS1 TM7SF2 PCTP NR2F6 MAP2K5 NF1 MVK SYK GPSM2 KLHL14 NKIRAS1 TSLIG3A CDKN2AIP HELQ IL20RB
KLHL9 COIL SMYD1 ONECUT2 ACSM5 NAP1L1 PAFAH1B2 PRXL2A TICAM2 MIR27B DDX52 P3H2 CHML CYSTM1 MTA3 ASPN APOA2 UNC13C SOX10 ZBTB2 SRSF4 SLC22A15 USH1C ATP13A2 FAU
NLK ARMC10 TMEM117 SMC5 TINAG USP43 NSMCE4A MPC1 DOCK9 WDR4 PDCD2 TRIM22 EXOSC4 TLCD1 KIF14 NFE2 FARS2 WSB2 EIF4G3 PNISR TREM2 UCN CUL4A SMOC1 NEO1
FNTA ARID2 ACP1 NDUFV1 TMEM106B GIPC1 TGFBI NLRP3 SMC1A SULT1A3 RAB14 SLC46A1 ABCC8 DUSP8 TGFB1I1 GREM1 MDM4 DDIT4L AHNAK PSMC3IP SERPINA7 CADM1 TROAP ARIH1 PIP4K2A
MXD3 EPN2 UQCRH EPS15 RASGRF1 TIMM8B FBXW7 FLI1 COX7A2 SMC3 AQP11 RPIA CSF3R TYK2 AP1S2 DNAJB2 WNT5B ALDH8A1 TENM3 RAB23 PKP4 MN1 DNAJC9 CSDE1 PANK1
NPC1 STK11 IFI27 ALOX12 GZMB STK39 PHACTR3 COL9A3 DENND2A DCAF4 CEP15 TIPRL MIR205 CDC40 CCDC15 BBS10 AMY2B FHIP1A MCUR1 ZNF79 VPS13C PDSS2 LRRN1 IFT70B NADK2
SLC38A6 CTSF CRHBP MRPL15 HOOK1 VPS29 GLOD4 KLHL2 CNPY2 AKIRIN2 RABGAP1 RREB1 RASGEF1B MAPK15 MRTO4 NIFK WRN RIOK2 P4HTM LARP4B DLL4 PARP12 CA14 PRTG RUNDC3A
CLTRN AKAP7 HINT2 EPM2AIP1 RRAGA ING5 NPNT GDF11 TMEM41B TMEM42 GGTA1P SCP2 DCT NFKBIE GRK5 MBNL2 ELAVL1 IFNGR2 PDK3 WIF1 JARID2 PIDD1 SYNPO WNT7A MRAP
MALT1 SRRM2 NEK4 UQCRB ATP6V0D2 AGPAT2 ETF1 TCF7 ST8SIA4 IDH3B STK38 RETREG1 TNFSF13 EML2 PLXDC2 PALM2AKAP2 CLIP4 SEMA3B SEPTIN11 VASN STOM ALDH1L1 CSAD MMP8 SLIT2
CAD TREX1 ERGIC2 SGSM3 KYAT3 KCTD14 WDR47 CDC5L KCNK3 SH3BGR MANSC1 PLA2G4C IGKC USP31 ADAM22 PUS7 GTF2A2 KLHL29 CRELD1 MAP4K3 MAP4K5 PRPF18 SETD6 SUSD4 MARCHF3
CDH7 SCAND1 ELF2 PLEKHG3 EIF2B1 IL15RA CIAPIN1 NOP16 PCMTD2 TSPAN1 BCCIP MAT1A ETHE1 MEIS2 PLD3 DOCK8 PTPN21 BMPER PKIA KLF7 KPNA3 TRIM28 FGF18 JAM2 TIE1
BACH2 SLC3A1 SERPINA10 RNF13 CYP4F2 CYP51A1 YWHAQ CHRNA5 SLC13A3 KRT7 CHAF1A CCL1 KLK1 LSP1 BCAP31 SP2 CA7 CRISP2 IL36A ASPHD1 INO80D MAP6D1 SH2D2A UFL1 ZFAS1
TMED6 CLRN3 HSD17B14 MED23 RNF32 PTPN13 USP15 AQP8 JMJD1C EFEMP2 FNBP1L COX15 EHD1 ENAH AGL FARP1 MAGI1 RPS5 HEY2 ZC3HAV1 TP53I3 ADAP2 RGS3 RABGEF1 SLC23A2
WBP1 RNF125 PKIG PCMT1 ATAD5 CHM POLR3B TAGLN3 RARS1 RAD51C NUP93 H3-3A CCL21 MYF5 RND2 TMCC3 VAPB WDFY1 AP1S3 KIRREL1 REEP1 GET1 WNK4 ESD UGGT2
MRPL20 NAPG MCOLN1 PRSS35 MCU FBXO2 TPST2 NIBAN2 NXPH3 STK40 SRPX2 SEC61G E2F6 GDA PTP4A2 MTMR6 CYP2B7P TEX261 ASB2 MYH4 PDE4D CDADC1 CERK DDX60 DUSP28
RASEF MICB MYEF2 PKDCC ATP6V1H SOX7 RAB11FIP1 NUBPL SEMA3E IKBIP TMEM106C BNC2 ZNF529 CXCR2 GSTM4 ISYNA1 LRP2 SLCO2A1 SERPIND1 CEP55 SFTPC F8 RPL8 MPZL1 TRPM4
SCN8A TNFRSF8 ABCF2 MATR3 PDLIM5 AKAP13 CARD10 RTKN SLC9A3 ACE2 NNAT RAB3B DCBLD2 TAF9B GPX7 CYP4B1 AKR1B10 CYP26A1 CSHL1 SKA3 RAPGEF5 MOS MOK DYNLT3 SMIM14
TTC14 BPNT2 NRARP UBL3 ACOX3 PRUNE1 HUNK OSBPL10 EXOC4 ATP8B2 COX11 ATPAF1 SLC35G1 RENBP NDUFS7 SLC25A16 NDUFA10 PPIL4 MSRB2 ANKRD28 STK24 PCSK1N EMG1 SUMO3 PNLIPRP1
ST6GALNAC5 RAB28 FAM110C OTULINL NRAP MIS18BP1 GRAMD2B NOVA2 CCT2 PCDH11X PCID2 ANKRD50 KBTBD4 OTUB1 ZNF622 HEATR5B TASP1 MIR204 LPAR2 AGBL2 DDX51 METTL16 DGKI MACC1 INTS3
PCGF2 RPUSD3 ZNF618 SOX14 MIER3 PNPLA5 MSGN1 ZNF608 FAXDC2 CPN1 PRPH AADAC MAP3K12 DACT2 HS3ST1 ALDH1L2 SLIT3 SPAG9 MAP2K7 SLC39A6 RBMX WNK1 KCNJ3 CPNE8 ADAMTS9
KLF13 ACOT4 CBFB COX8A RAD18 SLC34A2 BCAR1 AHSG SSTR2 LAMA5 MYOD1 RAB20 VAMP2 TINF2 SERINC2 NMT2 DEK KRT13 ENDOD1 CD34 NAB1 MLLT11 RALGDS CXCL16 GMPS
SIDT2 FAM149A MT-ND6 RAPGEF6 CD27 USP36 WBP4 CHKB TIPE1 HNRNPM ERO1B HSPG2 BRD4 MBOAT1 LIG3 AMFR FADS2 PNMT ZBTB1 ATP6V0B RNF141 DDX50 GNB4 CLN3 MYRIP
CCDC90B SDAD1 NDUFB5 FTSJ1 INTS7 API5 CHDH CA13 NT5C2 CORO1B SULT1A2 OSBPL8 TXNDC5 CD1D SCN2B ZNF207 CEP68 BYSL NECAB1 EIF2B3 COL10A1 PRRG4 SAT2 TIMM10 GMPR
THOC2 NLN PPM1K SYT11 STX12 FKBP8 H3-3B CIDEC GNAQ PHEX PSMC2 MIR501 UGT1A10 CAPSL TRAPPC3 NRK EBF2 LETMD1 RUFY1 MIR134 ICAM4 SNTG1 TSFM BHLHE22 MAP7D2
SOX17 EGFL6 CCN5 CEP135 GPR83 PDIK1L CEACAM5 APH1A EAF2 DYNLT2B PDE7A MYCBP2 WDR41 WDR48 F12 CSTA PAMR1 ASAP2 CPD CTPS1 CTNNAL1 SSTR3 TM4SF5 GNL3 PASK
PLEC AACS GJA4 IMMP1L RAB4A H2BC12L PTPRE STS UBL4A DNAH14 MIR532 KANSL1L ZNF702P WNT8B ZCCHC24 GJB6 ABI2 EPHA3 GALNS TMEFF2 HDAC7 NAP1L5 MYBPH THEM6 C4BPB
MAP4K1 FEM1B NDUFB9 KDM5A PBX3 CHD9 CAP1 ENTREP1 URB2 RAB24 RPL36 ARHGEF12 KCNMB4 DENND5A AIF1L SLC25A45 NANOS1 SLC16A11 SLC46A3 LRRC8D BNIP1 CUL4B IMMT MIR145 AKAP8
GUK1 WDR36 SLC25A12 DMTF1 BICD2 HLA-DRA NDUFC2 RNMT PHTF1 ABCA8 SH3BP2 MYH2 SLC17A2 TST USP2 AQP9 VSNL1 COX6C TRPM7 TARDBP TIPIN CLTC IRF3 MYH11 ARPC2
THBS4 PDE4A TRHR MPHOSPH6 DCPS ARL1 SLC17A8 CKAP5 CHFR CLIC3 TRRAP EPHB3 TERF2 NAPA GCSH FCGR1A CETN3 ABTB3 CDX2 CLSTN1 RMND5A GBP4 SELENOK MCCC1 ASXL1
MLYCD SDCCAG8 EMILIN1 PHF1 GNL3L HOXD1 RFX5 UCHL3 CENPW TENM2 POLR1H CHD1L NMNAT2 COQ7 COPZ2 TLK2 SNRNP25 KMT2E DCUN1D4 EPB41 PDZD2 TTC39B ATE1 GRHL1 RCOR3
TNFSF13B PEX12 NUP205 RGS20 ACYP1 MUSTN1 FMO4 ITGA1 FKBP1B NEIL3 SLC12A4 SYNE2 REEP6 PRKAR1A FOXP3 IMPA1 HLF GSPT1 SLC12A3 CCR4 ZYX HRH1 PHYHIP UROS NLRP1
GET3 CR1 PPT2 RWDD4 EXOG RELL2 LSM14A SETDB2 SLAMF1 USP45 BMP15 PCNX1 TRNP1 ZW10 CHCHD7 ARL6 CRYBA1 SCGB1D2 TBC1D10A SALL4 ANKRD13C-DT PLA2R1 MIR10A FBXO33 MIR181C
FITM1 ZBED5 SLC7A6OS STN1 UTP18 WAC PFDN2 VPS8 FREM2 ARK2C MED24 SLC2A4RG ZNF91 ASPHD2 CATSPERD ULBP1 MEX3A CNIH3 PHF13 PSMB3 PDZK1 AEN CD28 EMB TSLP
SLC15A2 SLC25A3 C7 FAM107B ESCO2 SULT1E1 APBB1 GRIK1 MED13 SDCBP2 HLA-DMB TSPAN12 TSPAN13 AMMECR1 HCLS1 SCX RCOR2 AP3M1 TTLL12 EFHC1 SPTBN2 JMY GNB3 CSTF2 PLAAT4
SLC25A22 SLC25A24 NUMB EYA4 CDKAL1 STEAP3 SPR CPSF6 ASB13 GLCE PPP1R9A PRICKLE2 GOLGA2 RAB15 GYG1 STRN3 DDX3Y STMN2 RAG1 GABRB1 KRT5 PSMA4 APCS RXRG TLR7
SLC25A37 RPA1 CLEC7A DHODH UBE2N PTGFR CSE1L NUDT7 NPPC PTPRG MSX2 DTYMK AP3B2 DEFB4A MRGPRX2 TAS2R1 KCNH8 MIR542 SNHG29 ZNF83 DORIP1 ZNF57 LRRC32 MAP3K21 MIR411
CFAP96 SNHG14 FBRSL1 LRFN5 TAAR1 TNNI1 PROKR2 SLC4A10 LRRC26 LRRC28 MACROD2 GPC5 LSAMP GARNL3 HAGHL SNHG8 PHKB NEUROG1 EPB41L4A-AS1 ACAD10 VTCN1 BLTP3A PABPC1L INPP5F MIS12
CEP95 RPE NEUROD4 XPO4 TOR2A TCAIM TMEM125 WDR5B RALGAPA2 MRPL53 FTO RGS7BP SCMH1 YOD1 PLCXD3 ATP13A4 TMEM229B PWWP3B POLR2J MORF4L1 DPP10 SRGAP1 SMTNL2 ATP6AP1L MCRIP2
ATP23 KIF13A ADH4 RPL19 DLGAP4 HMGB3 FANCL UBA5 FBXL20 PNPO AHCTF1 MAMDC2 RSL1D1 GABRE UBR4 PGM2 SLC25A23 SPINT1 APCDD1 IFT80 CDK14 NKTR MTAP WASF2 GYPC
SLC30A5 OSR2 SLMAP PARP9 CERT1 AMHR2 MTMR4 SEMA3A LRR1 ATF7IP PHTF2 LAMTOR2 PILRA DSTN UXS1 GLP1R LDB3 RNASEH2A ACY1 LTA4H ANP32E PRKD3 APRT IL10RB EIF2S2
TOMM20 BCR GULOP AZGP1 IRF6 OXT SCNN1G NBL1 INMT MAPK6 SLC13A2 MMUT SVIL LTBP1 WNT10B KCNA1 RTN1 PSMD13 HERC5 CTBP1 AMOTL2 DDHD1 PXMP4 STT3A IMPACT
KPNA1 CDH8 ANXA8 NPEPPS NSFL1C ERC2 TOR1B WLS SLC30A3 N4BP1 COL4A5 HDHD3 PITPNM1 ELAVL2 CD46 ANXA11 TLR5 POU2F2 RPS9 POU1F1 RETNLB NDUFA8 SFXN5 NCAN CRTAM
TRAPPC6B NKAIN1 HLA-F ALG3 CTSV PWP1 INTS10 COL9A1 GOLGB1 SAMD9 TTC17 KIF16B KCNT2 PHF7 GLT1D1 TMEM68 AAMDC KLHL4 TRAPPC10 ZFAND2B CLIC2 FRS2 B4GALT4 TSPAN31 ALG9
WDR75 TBC1D20 OMA1 SLC7A4 ITPKB LRRC34 SS18L2 PPP4R4 PRDM8 MYSM1 U2SURP SLC44A5 SHE KCNE4 VPS26A MGARP ANKRD34A OFD1 DIRAS2 HES3 FGD5 SIX4 RALGPS1 GGT6 COG5
MRPL34 SOCS4 GTF2E2 POP5 RHNO1 MRAP2 WDSUB1 ST6GALNAC6 THBS3 MTFP1 TCERG1L CAPN9 MIR99A BEND7 KRT17 ITGA7 FBP2 CAVIN3 SGO1 PPBP BMF CPEB3 PDSS1 ANAPC5 WWP1
NECTIN1 PRKCSH CLIC5 CMTM6 TCF21 RPRM PARG REEP3 LRIG3 ZFR PFKFB2 SETD5 WAS MUM1 ETV1 MCC UBA7 CAMK1D XCL1 SLC15A4 SMN1 YES1 TAOK1 DNMT3L PRKAG2
RRAGC HEBP1 PTH SAMD9L SLC48A1 TMEM43 OTUD1 RAD17 APH1B FGFR2 NSRP1 ASXL3 MIR663A ZNF624 SNHG15 CCDC85C LRCH2 ATP8A2 RALYL PNMA8A ZNF280D UQCC1 GYG2 DLEU7 FAM199X
C11orf52 LINC00261 GNE ALDH3B1 HDAC5 DTL CAPRIN1 SOAT1 KCNIP3 LRRC69 ALDH1A3 MUC1 C2CD4A LNPK NPY2R TMEM134 SNAPC5 KIF9 SYN3 PSD LYSMD3 FAM53B SLC7A3 AP4E1 BCAS2
RIOK1 MMRN1 FAM81A MRRF CYBRD1 PFDN4 FBXW5 SH3RF2 NALCN SLC2A13 CCDC85A NAGS OLIG3 AVEN ATG10 TESMIN OGDHL CTR9 AMN1 CFHR1 CBLN1 TEX9 NDP TBC1D7 HS2ST1
DYNLRB1 ST7L PRPSAP2 TMOD2 RMND1 ABCB7 HERC6 MORC4 CRYBG3 IRX2 LYPD6 CENPV SLC39A3 NUDT6 MARCHF6 CTDSPL2 MAN1C1 FAIM2 RPL9 EFNA3 CCRL2 TLR9 GDI1 KCTD15 SLC25A36
CHCHD6 MUC4 MFHAS1 TRERF1 ABHD6 DIDO1 NXF1 SP5 CA8 HSD3B7 KHDRBS1 EIF2AK4 RRAGD ACP2 CCNT2 OPLAH WIPF1 SYT12 GTF2IRD1 SUOX PECR RPA2 TWIST1 NRXN1 RDX
PTH1R NET1 SPRR1A SREBF2

Gene set: Nerve Degeneration
Link: http://ctdbase.org/detail.go?type=disease&acc=MESH:D009410
